# UMUC3

Organism: Homo sapiens
Source: Harmonizome dataset CCLE Cell Line Gene CNV Profiles
Set type: cell line
Association: gene-cell line associations by copy number variation of gene across cell lines
Measurement: copy number variation by microarray

High copy number (211):
FGF1, NRG3, ACAD10, RMDN2, TCEAL6, ARMCX5, GPRASP1, GPRASP2, ARMCX5-GPRASP2, TMSB15A, GPRASP3, BEX5, NXF4, TCEAL2, NXF5, ZMAT1, ARMCX2, ARMCX6, ARMCX3, ARMCX1, RAB40AL, LINC00630, BEX1, ARMCX4, NXF3,
DIAPH2, TMEM31, GLRA4, SCLT1, PHGDH, TCEAL4, TCEAL3, TCEAL1, MORF4L2-AS1, BEX4, MORF4L2, NF1, DCDC1, AIG1, TCEAL5, TCEAL9, BEX3, BEX2, TCEAL7, TCEAL8, CHST1, GHITM, RGR, GPR15LG, LRIT2,
LRIT1, MIR346, RAB40A, LINC00858, OPN4, GLUD1, MMRN2, SNCG, ADIRF, CDHR1, GRID1-AS1, RBBP7, SLC4A4, CEP170, WAPL, BMPR1A, AGAP11, FAM25A, LDB3, SNORD16, SNORD18B, SNORD18C, SNORD18A, RPL4, TXLNG,
RAB11A, IGSF9B, MIR4511, SNAPC5, SCARNA14, DIS3L, TIPIN, RPS26P11, MIR4311, CCSER2, CTPS2, PABPC1L2B, MAP2K1, RPLP1, KIF23, EWSAT1, INTS14, SLC24A1, DENND4A, ANP32A-IT1, MIR4312, CORO2B, C15orf61, IQCH-AS1, IQCH,
FEM1B, ITGA11, SMAD6, LCTL, ZWILCH, PAQR5, MEGF11, SPESP1, GRID1, FLJ44635, PIN4, ERCC6L, RTL5, AAGAB, ANP32A, ZMIZ1, SMAD3, SYAP1, CALML4, GLCE, RPS4X, SHLD2, SKOR1, CLN6, CXCR3,
GCNA, INGX, OGT, PIAS1, PHKA1, CITED1, MAP2K5, LOC100132741, LINC00891, GJB1, ZMYM3, TAF1, ITGB1BP2, NONO, RBFOX1, STK10, HDAC8, NHSL2, TGIF2LX, HACD3, CPXCR1, PTPRT, NALF2, PJA1, SIRPB1,
AWAT1, P2RY4, PDZD11, GDPD2, DLG3, TEX11, FAM133A, NAP1L3, ARR3, RAB41, KIF4A, EFNB1, TEX9, MNS1, PPP6R3, RAB9B, MINDY2, YIPF6, FAM81A, HSP90AB4P, BNIP2, SLTM, RFX7, GCNT3, GTF2A2,
MIR2116, LDHAL6B, PLP1, LOC286437, ZCCHC18, ERVV-2, ERVV-1, ZNF280D, STARD8, LINGO2, FOXB1, CCNB2, RNF111, ALDH1A2, LOC145783, MYO1E, FAM199X, ESX1, GAL, USP25, EDA2R, AR, OPHN1, AQP9, NEDD4,
OTUD6A, AWAT2, MIR676, DGAT2L6, LOC643486, TESMIN, MIR1468, RPA4, C2CD4A, ADAM10, FRMD8P1

Low copy number (885):
TYRO3P DGKK RTL9 ETFA CRIPTO3 TMEM266 MIR3978 KCNE5 NXT2 NRG4 SNORD96B KATNBL1 SNAR-H AMMECR1 LRP1B MDM4 RNA5SP411 LINC02167 PKD2 LOC100130700 LOC146481 LOC283914 ICA1L COL25A1 ACSL4
LRRTM4 RPGR GUCY2F TMEM164 CHRDL1 LRRN2 CFHR2 ASPM ZBTB41 LOC284581 TMEM81 SLC45A3 RAB29 RBBP5 SLC41A1 NUCKS1 ELK4 SLC60A1 LEMD1-AS1 TMCC2 MIR181A1 MIR181B1 CDK18 LOC284578 NUAK2
LHX9 C1orf53 MIR135B F13B DSTYK RASGRP3 TMTC2 PARD3B MIR4735 SLC26A9 PM20D1 CNTN2 KLHDC8A UBE2MP1 PTPRC ATP6V1G3 LEMD1 FMN2 NEGR1 LRRN3 MGAT5B RUMY1 AVPR1B CRB1 ASCL5
CFHR5 CYB5R1 ZBED6 PCAT6 MGAT4EP FMOD ADIPOR1 RABIF TMEM183A KLHL12 PTPN7 GPR37L1 SNRPE ADORA1 OPTC ZC3H11A BTG2-DT BTG2 ARL8A CHIT1 PRELP CHI3L1 SNORA77 LAX1 LINC00260
KDM5B UBE2T PTPRVP LGR6 CFAP46 ZNF281 LINC00628 DDX59 NFASC KCNT2 TMEM9 IGFN1 PKP1 LAD1 PIK3C2B INAVA GPR25 PHLDA3 KIF21B CACNA1S FCMR IL24 FCAMR PIGR MIR5191
RPS10P7 LOC148709 LINC00303 SOX13 MYOG GOLT1A ETNK2 REN KISS1 ATP2B4 PPP1R12B CCNQP1 ATAD1 SRGAP2 KIF14 CAMSAP2 SHISA4 GALNT7 TNNI1 DYRK3 RASSF5 IL10 NEK7 TNNT2 DENND1B
PFKFB2 YOD1 CD55 C4BPA C4BPB C1orf116 PAG1 IKBKE RNPEP ELF3 TIMM17A SEC22A LINC00862 PAPSS2 MIR1231 PRKCE IPO9 UMODL1 RHEX IL20 MYBPH POM121L8P CFL1P1 NR5A2 PPFIA4
MAPKAPK2 IL19 CR2 LMOD1 FBXO28 DEGS1 MIR181A1HG C1orf74 TRAF3IP3 MIR205HG G0S2 MIR205 HSD11B1 IRF6 CD34 NAV1 ADCY2 MIR629 TLE3 KCNH5 LBR WDR26 MIR4742 CNIH4 MIR320B2
CAPN8 CCDC185 MIR4260 LOC148696 MIR29C MIR29B2 MIA3 FAM177B AIDA BROX TAF1A HHIPL2 WHAMMP1 UTP25 SRP9 LINC00593 STUM ABCB10 RNF187 ACTA1 DUSP5P1 NUP133 ACBD3 MIXL1 LIN9
LEFTY1 PYCR2 SDE2 LEFTY2 MIR664A SNORA36B MIR215 MIR194-1 IARS2 LINC02817 BATF3 LINC00467 NEK2 IMMP2L NVL RCOR3 BPNT1 LYPLAL1 SPHAR RAB4A CCSAP TAF5L URB2 ZNF847P LOC100130093
JMJD4 SNAP47 WNT9A ITPKB MIR5008 PSEN2 GUK1 PRSS38 IBA57 GJC2 WNT3A MIR3620 ARF1 MRPL55 C1orf35 TRIM17 H3-3A H3-4 H2BC26 MIR4666A H2AC25 SLC30A10 CAMK1G DUSP10 HLX
KSR2 GARIN4 ATF3 NENF PACC1 SNORA16B PPP2R5A MIR3122 DTL RD3 TRAF5 SLC30A1 TP53BP2 CAPN2 PLXNA2 FLVCR1-DT TATDN3 FLVCR1 ANGEL2 VASH2 PPP1R15B RAB6B LINC00210 KLLN TGFB2-AS1
RRP15 NSL1 EPRS1 PGBD5 COQ8A INTS7 SYT2 RPS6KC1 SYT14 CD46 OTC SPIN2A ZXDB TRIM11 C1orf198 CAPN9 CSRP1 GNPAT LOC149373 SNRPD2P2 EXOC8 SPRTN LYPLAL1-AS1 PARP1 ABCG2
CNIH3 LPGAT1 COA6 MTG1 TTC13 FAM89A ARV1 MIR1182 GRM5 LINC00538 PROX1 MTARC1 KCTD3 NDUFB11 RBM10 CDK16 INE1 UBA1 USP11 FSAF1 TRIM67 AKR1C4 TGFB2 AGT ENAH
TLR5 MIR4671 DNAH14 LINC02249 SPIN2B ZXDA CTSE H2AP CR1 DISC2 UBQLN2 LINC00582 TSNAX SNORA11C ARAF CFP CR1L AURKAP1 C1orf115 RNU5F-1 MARK1 COG2 LINC01545 RGN JADE3
SSX5 MIR221 MIR222 SUSD4 NR2E3 FOXR2 MAGEH1 MIR4536-1 USP51 PAGE2 VCF2 PAGE5 PAGE3 NUDT11 BMP15 FAM47B XK DYNLT3 CYBB FAM47C ALAS2 ELK1 ZNF157 TIMP1 MIR4769
ZNF41 SYN1 ZNF182 SAXO2 ZNF678 RAB3GAP2 EPHX1 MAP10 RP2 CPEB1 SSX3 ZNF674-AS1 ZNF674 RRAGB PAGE2B THAP10 LARP6 NUDT10 FAAH2 SPIN3 MAGEB16 OBSCN ADAMTS7P1 UQCRBP1 GOLGA6L10
TRO SNORA11 PFKFB1 UXT-AS1 UXT CXXC1P1 MEX3B CHRNA5 CHRNB4 CHRNA3 CRTC3 ADPGK-AS1 MIR549A STARD5 TMC3 CFAP161 RCN2 TSPAN3 EBP PORCN SLC38A5 FTSJ1 MAP3K21 KCNK1 MIR4427
SENP8 CHST7 IDH3A TARBP1 KLF8 MTRNR2L10 LOC645752 CT62 FAM47A TMEM47 PRRG1 EFL1 SMYD2 EIF2D ITIH6 SKIC8 DNAJA4 APEX2 MAGED2 CRABP1 ACSBG1 SPATA17 CHRFAM7A HYKK HDDC3
PSMA4 MAN2A2 FURIN FES PRC1-AS1 PRC1 GNL3L WDR93 MESP1 PEX11A PLIN1 NTPCR PLEKHA6 HIGD2B GOLGA6B MIR630 BBS4 GABARAPL3 WNK1 CEMIP LRRC49 LINC00597 CFAP47 TBC1D25 GAGE6
GAGE1 CCDC22 RBM3 GAGE12E GAGE12G GAGE12D GAGE12C GAGE12H GAGE12B WDR13 CACNA1F PPP1R3F GAGE12J GAGE2C GAGE2D GAGE12I GAGE2A GAGE2E GAGE8 FOXP3 GAGE4 GAGE5 GAGE12F GAGE13 GAGE7
GAGE2B HMG20A C15orf40 RAMAC SCARNA15 WHAMM FSD2 SSX1 ST20-AS1 BCL2A1 ZFAND6 KRABD4 HCN4 TICRR TMEM63A LOC253044 CTSH MORF4L1 ADAMTS7 ZNF81 RCCD1 UNC45A FGD1 TSR2 KIF7
NGRN CIB1 MIR5094 ARPIN ADPGK ZNF774 TTLL13 TMEM202 HEXA-AS1 HEXA NDP GRAMD2A ABHD17C IL16 TLNRD1 MIR4514 MESD DIO2-AS1 SIPA1L2 LOC283692 LOC338963 AP3B2 IREB2 SUV39H1 WAS
GLOD5 PRICKLE3 MAGIX SLC35A2 SYP CCNB3 GATA1 PQBP1 WDR45 GPKOW ERAS PIM2 PLP2 PCSK1N TIMM17B SLC9A7 RASGRF1 FUNDC1 ST20 LINC00927 LINC00928 SH2D7 LOC91450 TBC1D2B LINGO1
CFHR4 LANCL3 MIR660 MIR532 MIR362 MIR188 MIR501 MIR500B MIR500A TM2D3 MIR502 WNK3 ASB9P1 BLM MESP2 KCNK2 SV2B IDH2 GDPGP1 ANPEP AP3S2 ARPIN-AP3S2 IQGAP1 PPP1R2C APOD
C15orf32 SNRPD1 LOC283693 NMB LINC00933 WDR73 SEC11A ZSCAN2 SCAND2P ALPK3 REC114 MID1IP1 PRAF2 AKAP4 HDAC6 GRIPAP1 OTUD5 TFE3 CCDC120 KCND1 CD276 INSYN1 MIR4515 BNC1 TM6SF1
UBE2Q2P1 HDGFL3 MIR184 ANKRD34C DIPK2B RHCG FAH MIR9-3 TBC1D21 LOC646938 FAM120C NSMCE3 TARS3 LOC100507217 UACA CENPF ISLR2 LOC283731 ISLR STRA6 GALNT2 SEMA4B RHOU LOC100289656 WHAMMP2
CELF6 MAOB MAOA PKM NYX MED14 CXorf38 ATP6AP2 MPC1L STOML1 MIR9-3HG ESCO1 ST8SIA2 MIR320C1 FAM174B MIR133A1 MIR1-2 NPTN NEO1 GOLGA6A MTHFS ST20-MTHFS POLG LAMB3 MINAR1
ALDH1A3 LINS1 ASB7 LOXL1-AS1 AMBN USP27X-DT USP27X PAGE4 PAGE1 UGT2B11 OR4F15 LOXL1 UGT2B4 MIR3175 OR4F6 VPS33B ZNF710 SRPX PARP6 DDX3X PSTPIP1 SNORD41 HOOK2 BEST2 GET3
TRIR LINC00930 ODAM FDCSP MIR548F5 MIB1 DCK MIR548AP RLBP1 ABHD2 FANCI TMED3 NPNT LOC729739 CYP11A1 UTP3 ENAM JCHAIN MUC7 FAM219B MPI LOC100507472 KGD4 AIMP1 OR4F13P
CDK7 CCDC125 CENPH CCNB1 TAF9 SULT1B1 GPR34 CABS1 SPATA41 CHD2 GPR82 LOC100132831 EDC3 CYP1A1 CLK3 FBXW9 SEMA7A MAN2B1 WDR83 WDR83OS DHPS SLC35F3 CSN2 CSN1S1 TNPO2
HTN1 STATH HTN3 PRR27 CSN1S2BP ABHD3 TSPAN7 PDE8A SCAMP2 SH3GL3 GRSF1 DUSP21 SMC1A HSD17B10 RIBC1 MIR98 MIRLET7F2 HUWE1 CIMAP1C DNM1P35 MIR4313 GSPT2 MAGED1 GPR173 TSPYL2
MIR1179 MIR3529 AEN MIR7-2 SLC30A5 OPRPN MAN2C1 MIR631 NEIL1 GOLGA6C GOLGA6D COMMD4 CSPG4 SNX33 SNUPN IMP3 RPP25 COX5A SELENOS PPCDC SNRPA1 GIMD1 MARVELD2 RAD17 SULT1E1
ADGRB3 ZNF564 RGMA AGBL1-AS1 GREB1L EGLN1 LYSMD4 CERS3 KLHL25 MIR1276 DNM1P46 EFL1P1 ZNF791 ARID3B UBL7 UBL7-DT CSN1S2AP LMAN1L CPLX3 CSK ULK3 MIR4513 TTC23 INTS12 ODF2
CERCAM CCDC33 SLC25A25-AS1 PTGES2 PTGES2-DT HERC2P9 PRMT2IP BBLN SSX7 SPANXN5 XAGE3 XAGE5 LINC00052 FBXO22-AS1 FBXO22 NTRK3-AS1 MRPS11 MRPL46 DET1 ISG20 UBE2Q2 PTPN9 MFGE8 UGT2A3 SCAMP5 CYP1A2
ZNF442 ZNF799 ZNF709 MEF2A LINC00924 PDCD6IPP2 GOLGA6L7 USP9X LRRC28
